Organism: Mus musculus
Source: Alliance of Genome Resources disease annotations
Evidence codes: IEA electronic annotation

Associated genes (1):
- Ifih1 (interferon induced with helicase C domain 1): implicated via orthology, IEA based on IFIH1 (Hsa)

Disease: immunodeficiency 95
A primary immunodeficiency disease that is characterized by the onset of recurrent and severe viral respiratory infections in infancy or early childhood and that has material basis in homozygous loss-of-function mutation in the IFIH1 gene on chromosome 2q24.
Identifier: DOID:0061065
Synonyms: IMD95
Parent terms: is a autosomal recessive disease; is a primary immunodeficiency disease
